# transsulfuration

Organism: Danio rerio
Source: Gene Ontology annotations
Aspect: biological process
Evidence codes: IBA biological aspect of ancestor; IEA electronic annotation

The interconversion of homocysteine and cysteine via cystathionine. In contrast with enteric bacteria and mammals, Saccharomyces cerevisiae has two transsulfuration pathways employing two separate sets of enzymes.

Genes annotated directly (2):
- cth (cystathionase (cystathionine gamma-lyase)): involved in, IEA; IBA
- cthl (cystathionase (cystathionine gamma-lyase), like): involved in, IEA

Identifier: GO:0019346
Synonyms: transsulphuration
Parent terms: is a homocysteine metabolic process; is a proteinogenic amino acid metabolic process
